GO term: regulation of retrograde trans-synaptic signaling by endocanabinoid
Species: Homo sapiens
Database: Gene Ontology annotations
Description: Any process that modulates the frequency, rate or extent of retrograde trans-synaptic signaling by an endocannabinoid.
Identifier: GO:0099178
Parent terms: is a regulation of trans-synaptic signaling
Regulates: regulates retrograde trans-synaptic signaling by endocannabinoid
Aspect: biological process
Evidence codes: IEA electronic annotation; ISS sequence or structural similarity

Genes annotated directly (3):
- ABHD6 (abhydrolase domain containing 6, acylglycerol lipase): involved in, IEA
- FABP5 (fatty acid binding protein 5): involved in, ISS; IEA
- PLCB1 (phospholipase C beta 1): involved in, IEA
